Organism: Danio rerio
Source: FishEnrichr library Phenotype GeneRIF Predicted zscore
Set type: genes predicted for the term from their co-expression with genes already linked to it

Genes (98):
- epcam (epithelial cell adhesion molecule)
- gsdf (gonadal somatic cell derived factor)
- oc90 (otoconin 90)
- cfap53 (cilia and flagella associated protein 53)
- mylipa (myosin regulatory light chain interacting protein a)
- daw1 (dynein assembly factor with WD repeats 1)
- gspt1l (G1 to S phase transition 1, like)
- desi2 (desumoylating isopeptidase 2)
- drc4 (dynein regulatory complex subunit 4)
- cyp11a1.1 (cytochrome P450 family 11 subfamily A member 1, tandem duplicate 1)
- hells (helicase, lymphoid specific)
- dnaaf4 (dynein axonemal assembly factor 4)
- unga (uracil DNA glycosylase a)
- lnx2b (ligand of numb-protein X 2b)
- rrm2 (ribonucleotide reductase M2 polypeptide)
- aldh1a2 (aldehyde dehydrogenase 1 family, member A2)
- flii (FLII actin remodeling protein)
- ehd1b (EH domain containing 1b)
- caprin2 (caprin family member 2)
- dmrt1 (doublesex and mab-3 related transcription factor 1)
- cdc25b (cell division cycle 25B)
- piwil1 (piwi-like RNA-mediated gene silencing 1)
- casp2 (caspase 2, apoptosis-related cysteine peptidase)
- ncaph (non-SMC condensin I complex, subunit H)
- ttk (ttk protein kinase)
- uhrf1 (ubiquitin-like with PHD and ring finger domains 1)
- prmt6 (protein arginine methyltransferase 6)
- gdf3 (growth differentiation factor 3)
- ruvbl2 (RuvB-like AAA ATPase 2)
- bmp15 (bone morphogenetic protein 15)
- tnpo2a (transportin 2a)
- irag2 (inositol 1,4,5-triphosphate receptor associated 2)
- foxj1a (forkhead box J1a)
- cdkl1 (cyclin dependent kinase like 1 (CDC2 related kinase))
- aurka (aurora kinase A)
- pak4 (p21 protein (Cdc42/Rac)-activated kinase 4)
- smyd5 (SMYD family member 5)
- dnmt1 (DNA methyltransferase 1)
- cdc14aa (cell division cycle 14Aa)
- kif11 (kinesin family member 11)
- hmmr (hyaluronan mediated motility receptor)
- plk1 (polo-like kinase 1 (Drosophila))
- ezh2 (enhancer of zeste 2 polycomb repressive complex 2 subunit)
- odad3 (outer dynein arm docking complex subunit 3)
- ncapd2 (non-SMC condensin I complex, subunit D2)
- slc2a10 (solute carrier family 2 member 10)
- dzip1l (DAZ interacting zinc finger protein 1 like)
- esco2 (establishment of sister chromatid cohesion N-acetyltransferase 2)
- smad5 (SMAD family member 5)
- pgr (progesterone receptor)
- rarab (retinoic acid receptor, alpha b)
- cetn4 (centrin 4)
- cdc6 (cell division cycle 6 homolog (S. cerevisiae))
- rac1a (Rac family small GTPase 1a)
- ttll3 (tubulin tyrosine ligase-like family, member 3)
- ofd1 (OFD1 centriole and centriolar satellite protein)
- ift56 (intraflagellar transport 56)
- ssrp1a (structure specific recognition protein 1a)
- stk36 (serine/threonine kinase 36 (fused homolog, Drosophila))
- buc (bucky ball)
- cnot8 (CCR4-NOT transcription complex, subunit 8)
- hcfc1a (host cell factor C1a)
- cdt1 (chromatin licensing and DNA replication factor 1)
- eftud2 (elongation factor Tu GTP binding domain containing 2)
- ruvbl1 (RuvB-like AAA ATPase 1)
- cfap298 (cilia and flagella associated protein 298)
- mtrex (Mtr4 exosome RNA helicase)
- ahi1 (Abelson helper integration site 1)
- top2a (DNA topoisomerase II alpha)
- racgap1 (Rac GTPase activating protein 1)
- ctnna1 (catenin alpha 1)
- ror2 (receptor tyrosine kinase-like orphan receptor 2)
- dvl2 (dishevelled segment polarity protein 2)
- cep72 (centrosomal protein 72)
- cdh1 (cadherin 1, type 1, E-cadherin (epithelial))
- mkks (MKKS centrosomal shuttling protein)
- snu13b (SNU13 homolog, small nuclear ribonucleoprotein b (U4/U6.U5))
- mid1ip1l (MID1 interacting protein 1, like)
- elavl2 (ELAV like RNA binding protein 2)
- kif17 (kinesin family member 17)
- dtl (denticleless E3 ubiquitin protein ligase adapter)
- aurkb (aurora kinase B)
- ddx39ab (DExD-box helicase 39Ab)
- ahctf1 (AT-hook containing transcription factor 1)
- pwp2h (PWP2 small subunit processome component)
- ninl (ninein-like)
- nusap1 (nucleolar and spindle associated protein 1)
- jmjd6 (jumonji domain containing 6, arginine demethylase and lysine hydroxylase)
- aspm (assembly factor for spindle microtubules)
- cdk2 (cyclin dependent kinase 2)
- tmem67 (transmembrane protein 67)
- ncln (nicalin)
- nus1 (NUS1 dehydrodolichyl diphosphate synthase subunit)
- brca2 (BRCA2 DNA repair associated)
- tbp (TATA box binding protein)
- sycp1 (synaptonemal complex protein 1)
- rbmx (RNA binding motif protein X-linked)
- sass6 (SAS-6 centriolar assembly protein)

Set: mitotic spindle assembly
